Organism: Homo sapiens
Source: Harmonizome dataset CCLE Cell Line Gene Expression Profiles
Set type: cell line
Association: gene-cell line associations by differential expression of gene across cell lines
Measurement: gene expression by microarray

High expression (385):
GPRIN3, MROH2B, VWA5B1, TBC1D21, ALOX12P2, SLITRK2, CILP2, TMEM88, SPINK7, LOC727924, IGFL2, SPINK13, CASK, GPT, OR51B6, FER, TFB2M, TEKT2, FSCN2, ALPG, SEMG1, MAGEB18, TMEM270, CCL26, ANKRD45,
GSC2, AAA1, SLC34A3, CRACR2B, MACROD2, STK31, ARHGDIG, GSKIP, CHUK, PRXL2B, STK32C, C8orf82, LRRC73, PF4V1, MYH6, MUC6, MUC3A, C1orf226, GCNT3, CATSPERZ, NLRP6, PGGHG, ENTPD2, KRTAP4-3, LINC00474,
SERPINB5, HES5, ELOVL3, MAEL, FOXH1, NOS1AP, SPTBN5, SEMG2, CYP2C9, LAG3, ACTR6, LOC100506107, TELO2, CIAO2B, TNFRSF10C, GSTM4, ANTKMT, TMEM33, NOXO1, BCL6B, RGS14, CES2, REDIC1, SYNGR3, NKPD1,
PNPO, BTG3, SOD3, PRR15L, SERPINB6, SAP25, MUCL3, EMX1, GATA4, CASKIN1, LOC100505727, OR4N4, IARS2, PHF2P1, AGR2, HSPA4L, PPP3CA, HSPA1B, KLHL17, ESRRB, RTN4RL2, OR51B2, RRM2B, TMEM52, KRTCAP3,
UST, RMDN2, FABP6, TOB2, CNBD1, SULT1C2, STYXL2, MYLK4, CYSRT1, SPR, EFNA3, F12, KCNK15, ASPHD2, KCNJ12, LDHD, CPED1, ZNF556, CCK, FOXRED2, ERICH1, CTH, DCAF4L2, KIFC2, WNT10B,
LOC151121, SIM2, LOC692247, CEND1, MROH2A, GAGE1, MMP16, KLHL35, IBA57, CBR1, CNNM4, GFUS, PLLP, SPINK5, HBE1, PER3P1, FOXD2, DDX53, TMPRSS15, CLDN3, MYPOP, DCAF13, CD55, PRKCZ, GLS2,
OTX1, HSDL2, TRABD2A, MAT1A, PPARG, GRPEL1, CBLN4, DHRS4-AS1, HYAL1, LRRCC1, FDXR, FDFT1, CTAG2, LOC200772, MTNR1A, DHRS2, S100P, CLDN23, NUDT12, RAB40B, PSCA, SLC13A4, PPDPFL, CXCL16, HJV,
TLN2, ZNF593, LOC339975, CCDC152, REG4, VDR, LINC02905, HOXA13, PINX1, FAM182B, OVOL2, APEH, PLA2G3, FMOD, PPP3CA-DT, CLDN18, SH3RF1, NLRP2, LRRTM1, SARAF, ACBD5, CALB1, MRM3, SPINK4, TLCD1,
ARHGAP42, PF4, PI3, TCAM1P, AMT, FBXO44, HSD17B1, NXPH4, ZNF600, AXDND1, IER5, RBP4, NEK8, WDR24, GAS2L1, SEPHS2, PLA2G12A, CCDC51, LIPA, ASCC3, TMEM204, SIAE, ATP5IF1, THEM6, TRIM54,
ZNF526, GUCY2F, ATP5F1D, PRSS21, RASGEF1C, SPATA2L, GPR82, AGL, DNAJC28, ZBTB7A, TBC1D17, TIMM21, HPDL, MFSD6, FHAD1, CTXN1, L2HGDH, BTBD16, DMTN, KCNK1, LARS2, ESAM, SPMIP6, REEP4, TRPC4,
CLCN1, NRARP, ABCG4, ALOX15B, TSFM, HMGCS2, GATA5, BTNL9, NRG1, GIPC2, NPM2, HPSE, ANKFN1, NPB, LOC100506172, ISOC2, OR51E1, MUC2, LINC02877, RPL22L1, CBX8, TAF3, UTP25, PCDHB3, BPNT1,
SLC5A7, CYP4X1, FAHD1, ABTB1, ATG9B, PLA2G2A, SFXN1, DQX1, SPINK6, AUP1, C11ORF48, GUK1, TIMM13, CES3, RPUSD1, SLC35A1, TENT5A, PNPLA2, LTBP3, EPOP, TRIAP1, ABHD12B, HES2, NDUFS1, SCRIB,
LYVE1, MMACHC, LOC100505811, RFNG, SLC30A1, LOC100506497, CLDN4, ECHS1, FAM186B, ITPK1-AS1, SHFL, PEX7, LOC729164, ILDR2, PAFAH2, HCG4B, BTBD3, RAB3A, ZNF511, KLF5, RASL11A, HOXB13, VSIG1, PET117, SERPINA6,
HSD17B4, CPT1A, PRPS2, NAB1, FBXO2, PROM1, TMED5, SDF2L1, ANKRD13C, RYR2, LRATD1, OPLAH, HSD17B2, FABP4, COQ3, METTL15, SLC1A3, ZNRF2, CDH16, ZNF205, SLC39A4, SMIM2-AS1, HELB, COL5A3, EPN3,
DACH2, CDC42EP2, SLC6A19, YOD1, ARMC7, ANO9, FAM234A, COA7, MIB2, ZBTB42, ZBTB45, GTPBP3, COX15, PPM1J, ISOC1, ABHD11, ASB4, HOXB8, ATAD3B, TMEM177, TAF13, ZNF57, ANK1, C17orf100, PLK3,
ACADSB, TRAPPC4, MPST, COLEC11, LIPC, ATP5ME, QPCTL, FSTL5, SDHB, GCSAML

Low expression (250):
PSMD10, POGZ, KDM3A, CBX5, OGT, DCP2, RAB11FIP3, PJA2, CCNI, POLE4, USP13, PRDM2, MAGED2, ZSCAN26, CASD1, TOGARAM1, STARD3NL, CERK, CCDC167, NICOL1, KDM2B, ARHGAP1, WDTC1, KNOP1, FBLN5,
C19orf12, ZNF446, CDC5L, FAM234B, FNBP1, RGS7, CPNE1, DNAL4, GRK4, SEPTIN7, DEFB119, FAM161A, UBE2E1, TEX30, TXLNA, FIGN, ZNF559, ACOT12, STRADA, KBTBD7, SPECC1L, TAF7, PIGB, LOC100506403, LOC100294362,
MTX3, WASF1, PEF1, TMEM67, LMO3, ADD3, KDM5A, SPRR2C, SOAT1, DMXL2, ANKLE2, TF, MSANTD4, NIPBL, DNMT3A, RTL8A, KPNA6, MOB1B, CXorf58, HOMER1, KAT5, TTC7B, CLIC4, MCRIP1, ZNF585B,
TUT4, PGBD1, ZC3H11A, RDX, FBXW4, CCDC92, FNBP1L, TUBB4A, OTX2-AS1, KIAA1586, EPM2AIP1, JOSD1, MIGA1, FKBP15, SWAP70, SENP7, UBE2Q2, SMAP1, BCAS3, ETV3, TXNRD2, MORN4, SETX, CD3E, SMG9,
GNPDA2, IFT70B, DYRK1A, ACTR2, CYP51A1, AGO4, NAT14, ECH1, ABHD8, GSE1, PRDM12, SOS2, NR1D2, IL24, SCMH1, SEC14L4, HTR7P1, ZMYM5, IFT70A, ZNF14, C3AR1, ZFR, ITCH, CEP41, MYO3B,
HECTD2, SUN2, TMEM64, BMAL1, EIF5A2, CHD6, QSER1, CCDC91, TP53TG1, HLTF, ZCCHC17, FAM117A, DYNLT2B, SLC24A4, C6orf120, SCLT1, OGA, PM20D2, SCOC, BSDC1, KLHL5, MUC15, CCDC83, RASSF9, DNAI4,
FADS1, CAPNS2, MLH1, SHLD1, TRIP12, GIGYF2, OGFRL1, DHRSX, L3MBTL3, LDAH, ZMYM4, KRCC1, MEF2C, KLHDC1, TBR1, TRAV13-1, ZNF285, ELOVL5, BBS10, KIT, GABPB1-IT1, FNIP1, ASCL3, NSAP11, LOC388692,
ZDHHC15, ZRSR2, MYO5A, LTN1, B4GALNT1, OMP, ZFC3H1, MOB3A, LRIF1, CMYA5, RHNO1, RNF115, KLHDC10, RPL13P5, PRKD3, FBXL14, KHDC1, FAM89A, ADCYAP1, CCDC3, MDS2, S100PBP, EGFL7, ZCCHC9, POFUT1,
MYEF2, DDX17, ZBTB1, DAZL, LOC100507634, BNIP2, NCOA5, ZNF222, ODAPH, WDR5, F13A1, TMCO1, ZNF614, SELENOH, CPLANE1, IFNE, ZNF76, SENP1, SPINK2, FAM161B, LRCH3, TTTY10, TIE1, TMEM39B, LOC100506844,
LILRB5, PIGT, ECM2, UGCG, RAD23B, ALOX5AP, ZMAT4, DHX57, LOC51145, PPP1R12A, MACF1, DNAJC5, QTMAN, GNE, KATNBL1, FNDC9, ZNF140, CYTH1, ARMCX4, PKIG, GC, PHF21A, TIAM2, ZNF396, ERBIN

Set: DV90
